GO term: regulation of jasmonic acid biosynthetic process
Species: Arabidopsis thaliana
Database: Gene Ontology annotations
Description: Any process that modulates the frequency, rate or extent of the chemical reactions and pathways resulting in the formation of jasmonic acid.
Identifier: GO:0080141
Parent terms: is a regulation of fatty acid biosynthetic process; is a regulation of jasmonic acid metabolic process
Regulates: regulates jasmonic acid biosynthetic process
Aspect: biological process
Evidence codes: IEA electronic annotation; IEP expression pattern; IGI genetic interaction; IMP mutant phenotype

Genes annotated directly (8):
- AT5G20440 (Mob1/phocein family protein): involved in, IEA
- SAL1 (SAL1 phosphatase-like protein): acts upstream of or within, IMP PMID:20053710
- TPC1 (two-pore channel 1): acts upstream of or within, IMP PMID:17253984
- AT4G19045 (Mob1/phocein family protein): acts upstream of or within, IGI with MOB1-like PMID:31862839 | involved in, IEA
- BIK1 (botrytis-induced kinase1): involved in, IEP PMID:29649442; IMP PMID:29649442
- GRI (Stigma-specific Stig1 family protein): acts upstream of or within, IMP PMID:19279211
- AT5G05280 (RING/U-box superfamily protein): acts upstream of or within, IMP PMID:23347376
- MOB1-like (Mob1/phocein family protein): acts upstream of or within, IGI with MOB1-like PMID:31862839 | involved in, IEA
